# DLX1 (distal-less homeobox 1)

Organism: Homo sapiens
Source: ChEA3 tissue library, liver
Content: genes co-expressed with the factor in samples of this tissue

Co-expressed genes (300):
NONO PELP1 COL6A4P1 MYBBP1A RRP1B LHX1 RP13-685P2.7 CHRND GBX2 PSMC3IP MNX1 AVPR2 DDX54 KRT9 CYP4F33P TCOF1 AC090954.5 AF003529.2 FOXM1 DMRTA2 RP11-639F1.2 AC125238.3 RP11-59O2.1 GABRQ HNRNPA3P3
RP3-437C15.1 MCIDAS RP11-160N1.11 CYCSP6 AC024162.2 RP1-52J10.9 HOXC5 RP1-203P18.1 ALDH7A1P4 NUP188 FANCG SAP130 YBX1 DLX2 GPR156 MYBL2 GRIN2D CDKN2A PRPF8 PPM1G VAX2 HTATSF1 KIF7 SIX2 XXBAC-B562F10.12
CDK5R2 UGGT1 CBX2 NELFB SMIM45 CTC-224D3.1 RP5-1068H6.1 RP11-397A15.4 MRPL40P1 MYPN RP11-599J14.2 HOXC9 RP11-462B18.3 KRT81 LA16C-360H6.2 CCT3 GCN1 AC016700.6 RP1-159A19.3 ZMYND19 RP11-546B8.6 AE000658.25 KLF14 ALYREF UHRF1
SOCS5P4 RRP1 CAD RAD21 TKT TEX44 KRT74 USP5 CHAF1B C5orf34 U82670.9 HS6ST1 RP11-96L14.8 SMPD4 CYCSP10 RPL6P5 QSOX2 MKS1 SHISAL1 LHX5 FATE1 EFTUD2 OR6B1 SAMD7 MESTP4
RP11-746P2.3 PTBP1 OR13Z2P LMNB2 L1CAM IGLVIVOR22-1 RABL6 CTC-512J14.1 HSPB1P1 RP11-428O23.1 TEAD4 EIPR1 LCE3A FZD10 ISL2 ABCD1P2 LAS1L DHX37 NOP2 RP11-12A20.4 BTN2A3P RIMS4 HCN2 WDR4 CDC6
ZC3H18 HNRNPAB TLX3 MPP2 CENPO RPL39P3 LRP8 FOXK2 TSR1 PHF19 CDC25B LMO1 HOXC13 GDF1 NUCLEOLIN RPS7 PWP2 FLYWCH2 HDGF CHRNA9 HOXC6 NOC2L CIZ1 NLGN3 AC097533.1
BASP1 FOXL2 CHAF1A SLC7A5 SNRNP200 TEKT2 MCM3 RP11-90D4.4 LDOC1 CH17-39B16.2 AC068134.10 CTD-2161E19.1 ZBTB12 PRSS56 RPL27AP AMTN VN1R91P NCOR2 MEX3A RPL8 KCNJ12 RNASEH2A SPINK6 RPL23AP6 SAGE2P
PGAM5 AC004692.5 BRPF1 TMEM250 CITED1 ADCY3 LY6K AL109927.1 NSUN2 RPS4XP11 SF3A1 RPL35AP FSCN1 FANCA SSR4P1 PHYHIPL CIT DCDC2C PODXL2 CHRM4 GAPDHP22 SENP3 RP11-350O14.18 LARP1 DHX33
MGAT5B KIAA0319 RAD51L3-RFFL SP5 DHX8 EEF1E1P1 CCT5 CDC25C PLCG1 ATP6V1G1P3 IGFL1P1 RP11-374M1.9 TRIB2 RP11-1166P10.1 SAPCD1 CSN2 DDX23 ZNRF3 HAPLN2 UTP14A JPH3 CLSPN ZWINT KIAA1549 CDT1
CTD-2318O12.1 PDXK AATF SLC30A3 NEUROG2 KIF4A CCDC77 MYO19 GALR2 RPS3AP1 NCAPD2 GPRIN1 ATP6V0CP1 FOXL2NB FERMT1 NPY4R2 TIGD4 STIP1 MTND1P28 INCENP DLX3 RAD54L EIF5A NACC1 RSPH4A
PLD2 HNRNPM IPO4 CSTF2T VWA5B2 DPY19L2P5 ARHGAP39 GEMIN4 RP11-467L13.4 SLX9 RP11-424C20.2 POLR2A STXBP1 MYO10 CRYBA2 DLX4 ANKRD13B NPY4R VHL MED12 ZSWIM5 KPRP TWNK VTI1BP3 PITX1
RP11-258C19.4 ELF4 PFAS CFAP73 CACNB4 PRRC2A VARS1 SMARCD1 PKN3 DCAF13P2 LRFN4 GPR3 RECQL4 NMNAT2 TRMT6 ZNF695 MRPL30 GATA2 PRPF4 VMA21 FOXE1 TRIP13 U2AF1 TROAP AC005251.3
